uric acid nephrolithiasis
Danio rerio, Alliance of Genome Resources disease annotations

A nephrolithiasis that is characterized by stones composed predominantly uric acid.

Identifier: DOID:580
Synonyms: acute urate nephropathy; urate nephropathy; uric acid nephropathy; uric acid urolithiasis
Parent terms: is a nephrolithiasis
Evidence codes: IEA electronic annotation

Associated genes (2):
- tlr4ba (toll-like receptor 4b, duplicate a): marker via orthology, IEA based on Tlr4 (Rno)
- znf365 (zinc finger protein 365): implicated via orthology, IEA based on ZNF365 (Hsa)
